GO term: positive regulation of pigment cell differentiation
Species: Canis lupus familiaris
Database: Gene Ontology annotations
Description: Any process that activates or increases the frequency, rate or extent of pigment cell differentiation.
Identifier: GO:0050942
Synonyms: up regulation of pigment cell differentiation; up-regulation of pigment cell differentiation; upregulation of pigment cell differentiation
Parent terms: is a positive regulation of cell differentiation; is a positive regulation of developmental pigmentation; is a regulation of pigment cell differentiation
Regulates: positively regulates pigment cell differentiation
Aspect: biological process
Evidence codes: IEA electronic annotation

Genes annotated directly (1):
- BLOC1S5 (biogenesis of lysosomal organelles complex 1 subunit 5): involved in, IEA
